microRNA set: positive regulation of chemokine (C-X-C motif) ligand 2 production (GO:2000343)
Species: Rattus norvegicus
Database: miEAA, GO Annotations indirect mature

microRNAs (4):
- rno-miR-141-3p
- rno-miR-181c-5p
- rno-miR-199a-5p
- rno-miR-27a-3p
